sphingosine-1-phosphate receptor signaling pathway (GO:0003376)
Mus musculus, miEAA, GO Annotations indirect mature

microRNAs (35):
mmu-miR-3473c, mmu-miR-9-5p, mmu-miR-495-3p, mmu-miR-466e-3p, mmu-miR-297b-3p, mmu-miR-155-5p, mmu-miR-182-5p, mmu-miR-214-3p, mmu-miR-466n-3p, mmu-miR-669m-3p, mmu-miR-1192, mmu-miR-1933-3p, mmu-miR-181a-5p, mmu-miR-3473d, mmu-miR-199a-3p, mmu-miR-674-5p, mmu-miR-149-5p, mmu-miR-1927, mmu-miR-150-5p, mmu-miR-29b-1-5p, mmu-miR-453, mmu-miR-342-5p, mmu-miR-875-5p, mmu-miR-1912-3p, mmu-miR-3066-5p,
mmu-miR-669f-3p, mmu-miR-466a-3p, mmu-miR-709, mmu-miR-101a-3p, mmu-miR-466d-3p, mmu-miR-434-3p, mmu-miR-124-3p, mmu-miR-467g, mmu-let-7b-5p, mmu-miR-1251-5p
